Organism: Homo sapiens
Source: Human Phenotype Ontology gene annotations

Genes with this phenotype in their diseases (84):
- ALX1 (ALX homeobox 1): Frontonasal dysplasia-severe microphthalmia-severe facial clefting syndrome (ORPHA:306542, frequent)
- ALX3 (ALX homeobox 3): frontorhiny (OMIM:136760); Frontorhiny (ORPHA:391474, frequent)
- ANKRD11 (ankyrin repeat domain 11): 16q24.3 microdeletion syndrome (ORPHA:261250, occasional)
- ARID1B (AT-rich interaction domain 1B): Coffin-Siris syndrome 1 (OMIM:135900)
- B3GLCT (beta 3-glucosyltransferase): Peters plus syndrome (ORPHA:709, frequent)
- BCOR (BCL6 corepressor): Microphthalmia, Lenz type (ORPHA:568, occasional)
- BRF1 (BRF1 general transcription factor IIIB subunit): cerebellar-facial-dental syndrome (OMIM:616202, 1/6)
- CACHD1 (cache domain containing 1): Davis-Wells syndrome (OMIM:621566, 1/6)
- CCDC22 (CCC complex scaffolding subunit CCDC22): 3C syndrome (ORPHA:7, occasional)
- CDK4 (cyclin dependent kinase 4): primary autosomal recessive microcephaly 31 (OMIM:621507, 1/4)
- CHD7 (chromodomain helicase DNA binding protein 7): CHARGE syndrome (ORPHA:138, occasional)
- CHN1 (chimerin 1): Duane retraction syndrome (ORPHA:233, occasional)
- COL2A1 (collagen type II alpha 1 chain): Spondylometaphyseal dysplasia, 'corner fracture' type (ORPHA:93315, occasional)
- CPLX1 (complexin 1): Wolf-Hirschhorn syndrome (OMIM:194190, frequent)
- CTBP1 (C-terminal binding protein 1): Wolf-Hirschhorn syndrome (OMIM:194190, frequent)
- CTNND2 (catenin delta 2): Monosomy 5p syndrome (ORPHA:281, occasional)
- DACT1 (dishevelled binding antagonist of beta catenin 1): Townes-Brocks syndrome (ORPHA:857, very frequent)
- DPYSL5 (dihydropyrimidinase like 5): 3C syndrome (ORPHA:7, occasional)
- EDN1 (endothelin 1): Auriculocondylar syndrome (ORPHA:137888, frequent)
- EDNRA (endothelin receptor type A): mandibulofacial dysostosis with alopecia (OMIM:616367, 1/4)
- EFTUD2 (elongation factor Tu GTP binding domain containing 2): mandibulofacial dysostosis-microcephaly syndrome (OMIM:610536); Mandibulofacial dysostosis-microcephaly syndrome (ORPHA:79113, very frequent)
- EXT2 (exostosin glycosyltransferase 2): seizures-scoliosis-macrocephaly syndrome (OMIM:616682)
- EYA1 (EYA transcriptional coactivator and phosphatase 1): branchiootorenal syndrome 1 (OMIM:113650); BOR syndrome (ORPHA:107, frequent); Branchiootic syndrome (ORPHA:52429, occasional)
- FGD1 (FYVE, RhoGEF and PH domain containing 1): Aarskog-Scott syndrome, X-linked (OMIM:305400, 1/11)
- FGFR1 (fibroblast growth factor receptor 1): Trigonocephaly 1 (OMIM:190440)
- FGFRL1 (fibroblast growth factor receptor like 1): Wolf-Hirschhorn syndrome (OMIM:194190, frequent)
- FLNB (filamin B): spondylocarpotarsal synostosis syndrome (OMIM:272460)
- FN1 (fibronectin 1): Spondylometaphyseal dysplasia, 'corner fracture' type (ORPHA:93315, occasional)
- GLI2 (GLI family zinc finger 2): holoprosencephaly 9 (OMIM:610829, 1/4)
- GNAI3 (G protein subunit alpha i3): Auriculocondylar syndrome (ORPHA:137888, frequent); auriculocondylar syndrome 1 (OMIM:602483)
- GPC3 (glypican 3): Simpson-Golabi-Behmel syndrome type 1 (OMIM:312870)
- H4C3 (H4 clustered histone 3): Tessadori-van Haaften neurodevelopmental syndrome 1 (OMIM:619758, 1/3)
- H4C5 (H4 clustered histone 5): Tessadori-Van Haaften neurodevelopmental syndrome 3 (OMIM:619950, 1/17)
- H4C9 (H4 clustered histone 9): Tessadori-Van Haaften neurodevelopmental syndrome 4 (OMIM:619951, 1/3)
- HNRNPU (heterogeneous nuclear ribonucleoprotein U): 1q44 microdeletion syndrome (ORPHA:238769, occasional)
- IRX5 (iroquois homeobox 5): craniofacial dysplasia - osteopenia syndrome (OMIM:611174, 1/5)
- KDM6A (lysine demethylase 6A): Kabuki syndrome (ORPHA:2322, occasional)
- KIF7 (kinesin family member 7): acrocallosal syndrome (OMIM:200990, frequent)
- KMT2D (lysine methyltransferase 2D): Kabuki syndrome (ORPHA:2322, occasional)
- KRAS (KRas proto-oncogene, GTPase): oculoectodermal syndrome (OMIM:600268, 2/2)
- LETM1 (leucine zipper and EF-hand containing transmembrane protein 1): Wolf-Hirschhorn syndrome (OMIM:194190, frequent)
- LRP5 (LDL receptor related protein 5): Osteoporosis-pseudoglioma syndrome (ORPHA:2788, very rare)
- MAFB (MAF bZIP transcription factor B): Duane retraction syndrome (ORPHA:233, occasional)
- MED12 (mediator complex subunit 12): Hardikar syndrome (ORPHA:1415, very frequent)
- MED13L (mediator complex subunit 13L): Developmental delay-facial dysmorphism syndrome due to MED13L deficiency (ORPHA:369891, occasional)
- MED16 (mediator complex subunit 16): Guillouet-Gordon syndrome (OMIM:621220, 9/20)
- MSL3 (MSL complex subunit 3): Basilicata-Akhtar syndrome (OMIM:301032, 1/16)
- NAA10 (N-alpha-acetyltransferase 10, NatA catalytic subunit): Microphthalmia, Lenz type (ORPHA:568, occasional)
- NDC1 (NDC1 transmembrane nucleoporin): neurodevelopmental disorder with achalasia, polyneuropathy, and alacrima (OMIM:621328, 1/1)
- NSD2 (nuclear receptor binding SET domain protein 2): Wolf-Hirschhorn syndrome (OMIM:194190, frequent)
- ODC1 (ornithine decarboxylase 1): Global developmental delay-alopecia-macrocephaly-facial dysmorphism-structural brain anomalies syndrome (ORPHA:544488, occasional)
- PIGS (phosphatidylinositol glycan anchor biosynthesis class S): glycosylphosphatidylinositol biosynthesis defect 18 (OMIM:618143, 1/4)
- PLCB4 (phospholipase C beta 4): Auriculocondylar syndrome (ORPHA:137888, frequent)
- POLR1B (RNA polymerase I subunit B): Treacher-Collins syndrome (ORPHA:861, occasional)
- POLR1C (RNA polymerase I and III subunit C): Treacher-Collins syndrome (ORPHA:861, occasional)
- POLR1D (RNA polymerase I and III subunit D): Treacher-Collins syndrome (ORPHA:861, occasional)
- PRMT7 (protein arginine methyltransferase 7): short stature-brachydactyly-obesity-global developmental delay syndrome (OMIM:617157, 1/6); Short stature-brachydactyly-obesity-global developmental delay syndrome (ORPHA:464288, occasional)
- RAP1B (RAP1B, member of RAS oncogene family): thrombocytopenia 11 with multiple congenital anomalies and dysmorphic facies (OMIM:620654, 1/5)
- SALL1 (spalt like transcription factor 1): Townes-Brocks syndrome 1 (OMIM:107480, 13/14); Townes-Brocks syndrome (ORPHA:857, very frequent)
- SALL4 (spalt like transcription factor 4): Duane retraction syndrome (ORPHA:233, occasional)
- SEMA3E (semaphorin 3E): CHARGE syndrome (ORPHA:138, occasional)
- SEMA5A (semaphorin 5A): Monosomy 5p syndrome (ORPHA:281, occasional)
- SF3B2 (splicing factor 3b subunit 2): craniofacial microsomia 1 (OMIM:164210, 5/8)
- SF3B4 (splicing factor 3b subunit 4): Nager acrofacial dysostosis (OMIM:154400)
- SIX1 (SIX homeobox 1): branchiootorenal syndrome 1 (OMIM:113650); BOR syndrome (ORPHA:107, frequent); Branchiootic syndrome (ORPHA:52429, occasional); 1 more
- SIX5 (SIX homeobox 5): branchiootorenal syndrome 2 (OMIM:610896, 1/4); BOR syndrome (ORPHA:107, frequent)
- SLC4A10 (solute carrier family 4 member 10): neurodevelopmental disorder with hypotonia and characteristic brain abnormalities (OMIM:620746, 1/11)
- SMARCA2 (SWI/SNF related BAF chromatin remodeling complex subunit ATPase 2): intellectual disability-sparse hair-brachydactyly syndrome (OMIM:601358, 1/3)
- SNRPN (small nuclear ribonucleoprotein polypeptide N): Prader-Willi syndrome due to translocation (ORPHA:177907, occasional)
- STAG2 (STAG2 cohesin complex component): Mullegama-Klein-Martinez syndrome (OMIM:301022, 1/1)
- SVBP (small vasohibin binding protein): neurodevelopmental disorder with ataxia, hypotonia, and microcephaly (OMIM:618569, 1/8)
- TASP1 (taspase 1): Suleiman-El-Hattab syndrome (OMIM:618950, 2/4)
- TCOF1 (treacle ribosome biogenesis factor 1): Treacher-Collins syndrome (ORPHA:861, occasional); Treacher Collins syndrome 1 (OMIM:154500)
- TMEM260 (transmembrane protein 260): structural heart defects and renal anomalies syndrome (OMIM:617478, 1/4)
- TXNL4A (thioredoxin like 4A): choanal atresia-hearing loss-cardiac defects-craniofacial dysmorphism syndrome (OMIM:608572, 8/14)
- UBE3B (ubiquitin protein ligase E3B): oculocerebrofacial syndrome, Kaufman type (OMIM:244450, 1/4); Oculocerebrofacial syndrome, Kaufman type (ORPHA:2707, frequent)
- VPS13B (vacuolar protein sorting 13 homolog B): Cohen syndrome (ORPHA:193, occasional)
- VPS35L (VPS35 endosomal protein sorting factor like): 3C syndrome (ORPHA:7, occasional)
- WASHC5 (WASH complex subunit 5): 3C syndrome (ORPHA:7, occasional)
- WBP11 (WW domain binding protein 11): vertebral, cardiac, tracheoesophageal, renal, and limb defects (OMIM:619227, 1/11)
- WHCR (Wolf-Hirschhorn syndrome): Wolf-Hirschhorn syndrome (OMIM:194190, frequent)
- WLS (Wnt ligand secretion mediator): Zaki syndrome (OMIM:619648, 1/8)
- ZFX (zinc finger protein X-linked): intellectual developmental disorder, X-linked, syndromic 37 (OMIM:301118, 1/18)
- ZNF668 (zinc finger protein 668): neurodevelopmental disorder with poor growth, large ears, and dysmorphic facies (OMIM:620194, 2/3)

Genes in whose patients this phenotype was looked for and not seen (2):
- WDR83OS (WD repeat domain 83 opposite strand): neurodevelopmental disorder with variable familial hypercholanemia (OMIM:621016, 0/14)
- PLCB4 : auriculocondylar syndrome 2B (OMIM:620458, 0/2)

Phenotype: Preauricular skin tag
A rudimentary tag of skin often containing ear tissue including a core of cartilage and located just anterior to the auricle (outer part of the ear).
Identifier: HP:0000384
Synonyms: Ear tag; Periauricular skin tag; Preauricular acrochordon; Preauricular fibroepithelial polyp; Preauricular skin tags; Preauricular tag
Parent terms: is a Abnormal periauricular region morphology; is a Skin tags
